NONHSAG004991
Homo sapiens, miEAA, NPInter mature

microRNAs (5):
hsa-miR-193b-3p, hsa-miR-217-5p, hsa-miR-370-3p, hsa-miR-6893-3p, hsa-miR-760
